GO term: cyclin-dependent protein kinase holoenzyme complex
Species: Dictyostelium discoideum
Database: Gene Ontology annotations
Description: Cyclin-dependent protein kinases (CDKs) are enzyme complexes that contain a kinase catalytic subunit associated with a regulatory cyclin partner.
Identifier: GO:0000307
Synonyms: CDK holoenzyme
Parent terms: is a serine/threonine protein kinase complex
Child terms with annotated genes: nuclear cyclin-dependent protein kinase holoenzyme complex (15)
Aspect: cellular component
Evidence codes: IBA biological aspect of ancestor

Genes annotated directly: part of, IBA (21):
- cdk1 (CDC2 subfamily protein kinase)
- cdk5 (CDK family protein kinase)
- cdk8 (CDK family protein kinase)
- cks1 (cyclin-dependent kinases regulatory subunit)
- cycA (hypothetical protein)
- cycB (G2/M-specific cyclinB)
- cycD (hypothetical protein)
- DDB_G0268010 (hypothetical protein)
- DDB_G0272797 (CDK family protein kinase)
- DDB_G0274007 (CDK family protein kinase)
- DDB_G0277391 (cyclin-related 2 family protein)
- DDB_G0277481 (hypothetical protein)
- DDB_G0279247 (hypothetical protein)
- DDB_G0280425 (hypothetical protein)
- DDB_G0286347 (hypothetical protein)
- DDB_G0286485 (hypothetical protein)
- DDB_G0287381 (hypothetical protein)
- DDB_G0287417 (hypothetical protein)
- DDB_G0289007 (hypothetical protein)
- DDB_G0292550 (CDK family protein kinase)
- DDB_G0295785 (cyclin-related 2 family protein)

Further genes annotated to more specific terms (15):
gtf2h2, cycK, cdk7, DDB_G0280913, gtf2h4, repD, repB, cdk9-2, gtf2h1, mnat1, DDB_G0278487, cycH, cdk9-1, gtf2h5, gtf2h3
